# methemoglobinemia due to deficiency of methemoglobin reductase

Organism: Homo sapiens
Source: GenCC gene-disease validity submissions

Genes (1):
- CYB5R3 (cytochrome b5 reductase 3): definitive (autosomal recessive, ClinGen) PMID:2107882 PMID:7718898; strong (autosomal recessive, Labcorp Genetics (formerly Invitae)) PMID:7718898 PMID:9266404; strong (autosomal recessive, G2P)

Identifier: MONDO:0009606
